Organism: Homo sapiens
Source: Harmonizome dataset Rummagene Transcription Factor Associations 2026
Set type: transcription factor
Association: gene-transcription factor associations from automated text-mining of biomedical literature
Measurement: association by text-mining

Genes (45):
ETS2, GATA1, PRDM13, BBX, RORA, ZFP1, PBX4, CREBL2, PRRX2, ZNF516, TFE3, ZNF394, MEF2B, SETDB2, CXXC5, RFX5, ESR2, ATF5, TGIF2, ZHX2, AHRR, MEIS1, ZNF311, GLIS2, TAL1,
HMX2, FOXN2, ZNF671, JDP2, HSF5, HES4, TRAFD1, TEAD3, ZNF438, RBPJ, THAP2, FOSB, ZNF467, ZNF469, MAX, IRF2, ZNF746, SP7, ZNF586, ZNF878

Gene list: PMC12464728-HSR2-8-e71283-s008.pdf-352-STAT5B_STAT5B
Study: PMC12464728
